Organism: Mus musculus
Source: miEAA, GO Annotations indirect mature

microRNAs (7):
- mmu-miR-15a-5p
- mmu-miR-190a-5p
- mmu-miR-3108-5p
- mmu-miR-329-3p
- mmu-miR-362-3p
- mmu-miR-362-5p
- mmu-miR-377-3p

microRNA set: positive regulation of telomerase RNA reverse transcriptase activity (GO:1905663)
